Cell type: Natural killer (NK) cells, Esophagus
Species: Homo sapiens
Database: singleCellBase
Papers: scRNA-seq assessment of the Human lung, spleen, and esophagus tissue stability after cold preservation | Immune suppressive landscape in the human esophageal squamous cell carcinoma microenvironment
Tissue: Esophagus

Markers, PMID 31892341 (2):
NCAM1, NCR1

Markers, PMID 33293583 (2):
- KLRC1 (killer cell lectin like receptor C1)
- KLRD1 (killer cell lectin like receptor D1)
